Organism: Homo sapiens
Source: Alliance of Genome Resources disease annotations
Evidence codes: IAGP association of genotype and phenotype

Associated genes (1):
- NPC2 (NPC intracellular cholesterol transporter 2): implicated, IAGP

Disease: Niemann-Pick disease type C2
A Niemann-Pick disease that has material basis in an autosomal recessive mutation of the NPC2 gene on chromosome 14q24.3.
Identifier: DOID:0070114
Synonyms: Niemann-Pick disease C2; NPC2; NPC2-RELATED CONDITION
Parent terms: is a Niemann-Pick disease
